Organism: Homo sapiens
Source: Enrichr library BioPlex 2017
Set type: proteins that physically interact with the named protein or belong to its complex
Resource: http://bioplex.hms.harvard.edu/

Genes (13):
COL14A1, COL18A1, COL2A1, COL4A2, COL4A5, COL4A6, COL5A1, COLEC12, COLGALT2, CRTAP, FKBP14, FN1, P4HA2

Gene list: COL8A2
